Organism: Homo sapiens
Source: Probes & Drugs

Targets (4):
- CYP19A1 (cytochrome P450 family 19 subfamily A member 1): biochemical pActivity 6.82
- CYP11B2 (cytochrome P450 family 11 subfamily B member 2): cellular pActivity 6.94
- CYP17A1 (cytochrome P450 family 17 subfamily A member 1): biochemical pActivity 6.06
- CYP11B1 (cytochrome P450 family 11 subfamily B member 1): cellular pActivity 7.0

Compound: PD179589
